Tenoxicam Action Pathway
Homo sapiens, SMPDB, Enrichment Map gene sets

Identifier: SMP0000706

Genes (29):
AKR1C3, ALOX12, ALOX12B, ALOX15, ALOX15B, ALOX5, CBR1, CYP2B6, CYP2C8, CYP2E1, CYP2J2, CYP2U1, CYP4A11, CYP4F2, CYP4F3, CYP4F8, EPHX2, GGT1, GPX1, LTA4H, LTC4S, PLA2G4B, PRXL2B, PTGDS, PTGES,
PTGIS, PTGS1, PTGS2, TBXAS1
